primary ciliary dyskinesia 16
Xenopus tropicalis, Alliance of Genome Resources disease annotations

A primary ciliary dyskinesia that is characterized by autosomal recessive inheritance with absence of ciliary outer dynein arms, early infantile onset of respiratory distress, and variable occurrence of situs inversus and has material basis in homozygous mutation in the DNAL1 gene on chromosome 14q24.3.

Identifier: DOID:0110613
Synonyms: CILD16; primary ciliary dyskinesia 16 with or without situs inversus
Parent terms: is a primary ciliary dyskinesia
Evidence codes: IEA electronic annotation

Associated genes (1):
- dnal1 (dynein, axonemal, light chain 1): implicated via orthology, IEA based on DNAL1 (Hsa)
